Gene signatures from one study
Organism: Homo sapiens
Source: MSigDB 2026.2.Hs, chemical and genetic perturbations
Publication: Krishnan MN et al., PMID 18690214

West Nile virus (WNV), and related flaviviruses such as tick-borne encephalitis, Japanese encephalitis, yellow fever and dengue viruses, constitute a significant global human health problem. However, our understanding of the molecular interaction of such flaviviruses with mammalian host cells is limited. WNV encodes only 10 proteins, implying that it may use many cellular proteins for infection. WNV enters the cytoplasm through pH-dependent endocytosis, undergoes cycles of translation and replication, assembles progeny virions in association with endoplasmic reticulum, and exits along the secretory pathway. RNA interference (RNAi) presents a powerful forward genetics approach to dissect virus-host cell interactions. Here we report the identification of 305 host proteins that affect WNV infection, using a human-genome-wide RNAi screen. Functional clustering of the genes revealed a complex dependence of this virus on host cell physiology, requiring a wide variety of molecules and cellular pathways for successful infection. We further demonstrate a requirement for the ubiquitin ligase CBLL1 in WNV internalization, a post-entry role for the endoplasmic-reticulum-associated degradation pathway in viral infection, and the monocarboxylic acid transporter MCT4 as a viral replication resistance factor. By extending this study to dengue virus, we show that flaviviruses have both overlapping and unique interaction strategies with host cells. This study provides a comprehensive molecular portrait of WNV-human cell interactions that forms a model for understanding single plus-stranded RNA virus infection, and reveals potential antiviral targets.

KRISHNAN_FURIN_TARGETS_DN
Genes down-regulated in naive T lymphocytes lacking FURIN: Cre-Lox knockout of FURIN in CD4+ cells. Source: Fig. 3bS. Study organism: Mus musculus.
11 genes: APOL1, KCNIP2, LEPR, NCMAP, OPLAH, PTGR2, RPF1, SENP8, TSPAN9, ZNF385C, ZNF706

KRISHNAN_FURIN_TARGETS_UP
Genes up-regulated in naive T lymphocytes lacking FURIN: Cre-Lox knockout of FURIN in CD4+ cells. Source: Fig. 3bS. Study organism: Mus musculus.
11 genes: TP53INP2, MGARP, DTL, TGM2, H3-3B, JUN, HSPA1A, IGHG1, S100A3, HSPA8, FOS
